checkpoint clamp complex
Rattus norvegicus, Gene Ontology annotations

Conserved heterotrimeric complex of PCNA-like proteins that is loaded onto DNA at sites of DNA damage.

Identifier: GO:0030896
Synonyms: CCC; Rad9-Hus1-Rad1 (9-1-1) clamp complex
Parent terms: is a nuclear protein-containing complex; part of condensed nuclear chromosome
Aspect: cellular component
Evidence codes: IBA biological aspect of ancestor; IEA electronic annotation; ISO sequence orthology

Genes annotated directly (4):
- Rad9a (RAD9 checkpoint clamp component A): part of, IEA; IBA; ISO
- Rad1 (RAD1 checkpoint DNA exonuclease): part of, IBA; IEA; ISO
- Rad9b (RAD9 checkpoint clamp component B): part of, IEA; IBA
- Hus1 (HUS1 checkpoint clamp component): part of, IEA; IBA; ISO
